GO term: modification of synaptic structure, modulating synaptic transmission
Species: Mus musculus
Database: Gene Ontology annotations
Description: Any process that modulates synaptic transmission via modification of the structure of the synapse.
Identifier: GO:0099564
Parent terms: is a modification of synaptic structure
Regulates: regulates chemical synaptic transmission
Aspect: biological process
Evidence codes: ISO sequence orthology

Genes annotated directly (1):
- Mmp9 (matrix metallopeptidase 9): involved in, ISO
